Organism: Homo sapiens
Source: CellMarker 2.0
Tissue: Spinal cord
Condition: normal

Marker genes (1):
- TEKT1 (tektin 1): experiment (PMID 34824203)

Cell type: Ependymal-like cell, Spinal cord
Papers: Interrogation of the microenvironmental landscape in spinal ependymomas reveals dual functions of tumor-associated macrophages. Nature communications 2021 (PMID 34824203)
